WAY-601979
Homo sapiens, Probes & Drugs

Targets (9):
- ALDH1A1 (aldehyde dehydrogenase 1 family member A1): biochemical pActivity 4.4
- AMPC: biochemical pActivity 5.55
- FBXO3 (F-box protein 3): biochemical pActivity 4.75
- HPGD (15-hydroxyprostaglandin dehydrogenase): biochemical pActivity 4.55
- KDM4E (lysine demethylase 4E): biochemical pActivity 4.55
- LMNA (lamin A/C): biochemical pActivity 5.35
- MAPT (microtubule associated protein tau): biochemical pActivity 4.75
- RORC (RAR related orphan receptor C): biochemical pActivity 5.28
- TGR: biochemical pActivity 6.85
